beta-N-acetylhexosaminidase complex
Gallus gallus, Gene Ontology annotations

A protein complex which is capable of beta-N-acetylhexosaminidase activity.

Identifier: GO:1905379
Parent terms: is a catalytic complex
Aspect: cellular component
Evidence codes: IEA electronic annotation

Genes annotated directly (2):
- HEXB (hexosaminidase subunit beta): part of, IEA
- HEXA (hexosaminidase subunit alpha): part of, IEA
